Set: PRKX
Species: Homo sapiens
Database: Harmonizome dataset Kinase Library Serine Threonine Kinome Atlas
Description: protein kinase, X-linked. This gene encodes a serine threonine protein kinase that has similarity to the catalytic subunit of cyclic AMP dependent protein kinases. The encoded protein is developmentally regulated and may be involved in renal epithelial morphogenesis. This protein may also be involved in macrophage and granulocyte maturation. Abnormal recombination between this gene and a related pseudogene on chromosome Y is a frequent cause of sex reversal disorder in XX males and XY females. Pseudogenes of this gene are found on chromosomes X, 15 and Y. [provided by RefSeq, Feb 2010] (NCBI Entrez Gene Database, 5613)
Set type: kinase
Association: substrate-kinase associations from high-thorughput phosphoproteomics data
Measurement: protein phosphorylation by PSPA

Genes (100):
- TOP2A (DNA topoisomerase II alpha)
- FLII (FLII actin remodeling protein)
- ARHGAP11A (Rho GTPase activating protein 11A)
- ORAI1 (ORAI calcium release-activated calcium modulator 1)
- MED14 (mediator complex subunit 14)
- APTX (aprataxin)
- HEXIM1 (HEXIM P-TEFb complex subunit 1)
- NCBP1 (nuclear cap binding protein subunit 1)
- LMO7 (LIM domain 7)
- SAP30L (SAP30 like)
- SBNO1 (strawberry notch homolog 1)
- SCAF1 (SR-related CTD associated factor 1)
- H2BC3 (H2B clustered histone 3)
- TRA2A (transformer 2 alpha homolog)
- DGKZ (diacylglycerol kinase zeta)
- MYO1F (myosin IF)
- MYO1E (myosin IE)
- PLEKHM2 (pleckstrin homology and RUN domain containing M2)
- LARP7 (La ribonucleoprotein 7, transcriptional regulator)
- CDKN1C (cyclin dependent kinase inhibitor 1C)
- CAAP1 (caspase activity and apoptosis inhibitor 1)
- MCOLN2 (mucolipin TRP cation channel 2)
- CIC (capicua transcriptional repressor)
- ATF7 (activating transcription factor 7)
- TRIM17 (tripartite motif containing 17)
- CTR9 (CTR9 component of Paf1/RNA polymerase II complex)
- ESR2 (estrogen receptor 2)
- ESR1 (estrogen receptor 1)
- RECQL4 (RecQ like helicase 4)
- ATF7IP (activating transcription factor 7 interacting protein)
- SLC18B1 (solute carrier family 18 member B1)
- ZNF687 (zinc finger protein 687)
- MCM3 (minichromosome maintenance complex component 3)
- METAP2 (methionyl aminopeptidase 2)
- FRMD4B (FERM domain containing 4B)
- ZNF609 (zinc finger protein 609)
- CREBZF (CREB/ATF bZIP transcription factor)
- CENPA (centromere protein A)
- DEPDC5 (DEP domain containing 5, GATOR1 subcomplex subunit)
- KMT2D (lysine methyltransferase 2D)
- HMGXB4 (HMG-box containing 4)
- MVD (mevalonate diphosphate decarboxylase)
- GOLGA5 (golgin A5)
- KDM3B (lysine demethylase 3B)
- SRSF2 (serine and arginine rich splicing factor 2)
- RBM34 (RNA binding motif protein 34)
- MLLT3 (MLLT3 super elongation complex subunit)
- PAK3 (p21 (RAC1) activated kinase 3)
- SLF2 (SMC5/6 complex localization factor 2)
- TBC1D30 (TBC1 domain family member 30)
- FHOD1 (formin homology 2 domain containing 1)
- CHERP (calcium homeostasis endoplasmic reticulum protein)
- AEBP2 (AE binding protein 2)
- RASGRP2 (RAS guanyl releasing protein 2)
- LIMCH1 (LIM and calponin homology domains 1)
- PHF2 (PHD finger protein 2)
- DRD4 (dopamine receptor D4)
- WDR4 (WDR4 tRNA N7-guanosine methyltransferase non-catalytic subunit)
- POLR3C (RNA polymerase III subunit C)
- URI1 (URI1 prefoldin like chaperone)
- RARA (retinoic acid receptor alpha)
- DSP (desmoplakin)
- FBXO41 (F-box protein 41)
- INF2 (inverted formin 2)
- SAP30 (Sin3A associated protein 30)
- SORBS2 (sorbin and SH3 domain containing 2)
- FKBP15 (FKBP prolyl isomerase family member 15)
- GAS2L1 (growth arrest specific 2 like 1)
- PITPNC1 (phosphatidylinositol transfer protein cytoplasmic 1)
- INAVA (innate immunity activator)
- KCTD15 (potassium channel tetramerization domain containing 15)
- PYGO2 (pygopus family PHD finger 2)
- SLC4A4 (solute carrier family 4 member 4)
- ZFP91 (ZFP91 zinc finger protein, atypical E3 ubiquitin ligase)
- HSD17B11 (hydroxysteroid 17-beta dehydrogenase 11)
- MYBBP1A (MYB binding protein 1a)
- SF1 (splicing factor 1)
- NOP56 (NOP56 ribonucleoprotein)
- SYTL1 (synaptotagmin like 1)
- CDC25B (cell division cycle 25B)
- ZNF318 (zinc finger protein 318)
- RALA (RAS like proto-oncogene A)
- RBM8A (RNA binding motif protein 8A)
- TTF1 (transcription termination factor 1)
- KIF1C (kinesin family member 1C)
- RBM15B (RNA binding motif protein 15B)
- KANK1 (KN motif and ankyrin repeat domains 1)
- PIANP (PILR alpha associated neural protein)
- PHC3 (polyhomeotic homolog 3)
- RARG (retinoic acid receptor gamma)
- ZC3H13 (zinc finger CCCH-type containing 13)
- RNF111 (ring finger protein 111)
- GRIN1 (glutamate ionotropic receptor NMDA type subunit 1)
- NOP2 (NOP2 nucleolar protein)
- RFX5 (regulatory factor X5)
- ATOSB (atos homolog B)
- SRRM1 (serine and arginine repetitive matrix 1)
- SRRM2 (serine/arginine repetitive matrix 2)
- GNA12 (G protein subunit alpha 12)
- PPIP5K2 (diphosphoinositol pentakisphosphate kinase 2)
